PMC4444046-NIHMS644198-supplement-2.xlsx-ERBB-P53-gene1 EGFR
Homo sapiens, Enrichr library Rummagene kinases

Study: PMC4444046
Set type: gene sets mined from supplementary tables of open-access papers
Resource: https://rummagene.com/

Genes (51):
SMG7, STRADA, STK11IP, THAP12, CDKN2AIP, PTEN, NPM1, CCND1, PLEKHA8P1, SNRK, CARNS1, AGBL2, SETD2, EPHA3, MDM4, AREG, OSMR, IFT140, CELSR3, TTLL5, EGFR, HECW2, LRIG1, MAST3, CDKN2A,
TEP1, IWS1, UACA, MAGI2, SMG1, KMT2E, ZFP91, CHD8, ERBB4, CUL9, PRDM2, ANKRD12, BRPF1, SCAPER, SMG5, AMOTL1, ZMIZ1, SWAP70, CARF, ERBB2, PLEKHA8, CACHD1, TRIP12, ELF3, SPTBN2,
ZNF668
